microRNA: mmu-miR-451b
Species: Mus musculus
Database: DIANA-TarBase v9

Targets supported by HITS-CLIP (4):
Pip5k1a, Kdm8, Pofut1, Sik3
